Organism: Arabidopsis thaliana
Source: Gene Ontology annotations
Aspect: cellular component
Evidence codes: HDA high-throughput direct assay; IDA direct assay

Genes annotated directly (86):
- IRX14 (Nucleotide-diphospho-sugar transferases superfamily protein): located in, HDA PMID:31266899; IDA PMID:31266899
- AT1G08040 (trimethylguanosine synthase (DUF707)): located in, HDA PMID:31266899
- AT5G01710 (methyltransferase): located in, HDA PMID:31266899
- PRA1.B1 (prenylated RAB acceptor 1.B1): located in, HDA PMID:31266899
- TBL16 (TRICHOME BIREFRINGENCE-LIKE 16): located in, HDA PMID:31266899
- AT5G18850 (Low-density receptor-like protein): located in, HDA PMID:31266899
- UXS1 (UDP-glucuronic acid decarboxylase 1): located in, HDA PMID:31266899
- AT1G13000 (transmembrane protein, putative (DUF707)): located in, HDA PMID:31266899
- AT3G27230 (S-adenosyl-L-methionine-dependent methyltransferases superfamily protein): located in, HDA PMID:31266899
- AT1G64650 (Major facilitator superfamily protein): located in, HDA PMID:31266899
- AT5G11230 (Nucleotide-sugar transporter family protein): located in, HDA PMID:31266899
- AT1G04430 (S-adenosyl-L-methionine-dependent methyltransferases superfamily protein): located in, HDA PMID:31266899
- AT1G19430 (S-adenosyl-L-methionine-dependent methyltransferases superfamily protein): located in, HDA PMID:31266899
- AT4G32390 (Nucleotide-sugar transporter family protein): located in, HDA PMID:31266899
- AT1G27200 (glycosyltransferase family protein (DUF23)): located in, HDA PMID:31266899
- AT4G10140 (uncharacterized protein): located in, HDA PMID:31266899
- AT4G38040 (Exostosin family protein): located in, HDA PMID:31266899
- AT4G16695 (uncharacterized protein): located in, HDA PMID:31266899
- AT3G48820 (Glycosyltransferase family 29 (sialyltransferase) family protein): located in, HDA PMID:31266899
- ERD3 (S-adenosyl-L-methionine-dependent methyltransferases superfamily protein): located in, HDA PMID:31266899
- MGP4 (Nucleotide-diphospho-sugar transferase family protein): located in, HDA PMID:31266899
- AT5G37310 (Endomembrane protein 70 protein family): located in, HDA PMID:31266899
- AT2G01970 (Endomembrane protein 70 protein family): located in, HDA PMID:31266899
- AT5G16890 (Exostosin family protein): located in, HDA PMID:31266899
- AT1G67410 (Exostosin family protein): located in, HDA PMID:31266899
- MUR3 (Exostosin family protein): located in, HDA PMID:31266899
- RWA2 (O-acetyltransferase family protein): located in, HDA PMID:31266899
- AT4G36660 (polyol transporter, putative (DUF1195)): located in, HDA PMID:31266899
- QUA3 (S-adenosyl-L-methionine-dependent methyltransferases superfamily protein): located in, HDA PMID:31266899
- AT5G61240 (Leucine-rich repeat (LRR) family protein): located in, HDA PMID:31266899
- NKS1 (ubiquitin-associated protein (DUF1068)): located in, HDA PMID:31266899
- YLS7 (trichome birefringence-like protein (DUF828)): located in, HDA PMID:31266899
- AT1G72480 (Lung seven transmembrane receptor family protein): located in, HDA PMID:31266899
- AT5G11730 (Core-2/I-branching beta-1,6-N-acetylglucosaminyltransferase family protein): located in, HDA PMID:31266899
- XT2 (UDP-xylosyltransferase 2): located in, HDA PMID:31266899
- AT1G14670 (Endomembrane protein 70 protein family): located in, HDA PMID:31266899
- UXS4 (UDP-xylose synthase 4): located in, HDA PMID:31266899
- TSD2 (S-adenosyl-L-methionine-dependent methyltransferases superfamily protein): located in, HDA PMID:31266899
- GAE1 (UDP-D-glucuronate 4-epimerase 1): located in, HDA PMID:31266899
- QUL2 (QUASIMODO2 LIKE 2): located in, HDA PMID:31266899
- MUR4 (NAD(P)-binding Rossmann-fold superfamily protein): located in, HDA PMID:31266899
- AT1G77260 (S-adenosyl-L-methionine-dependent methyltransferases superfamily protein): located in, HDA PMID:31266899
- AT4G38500 (Sept9 (DUF616)): located in, HDA PMID:31266899
- AT4G14360 (S-adenosyl-L-methionine-dependent methyltransferases superfamily protein): located in, HDA PMID:31266899
- XEG113 (xyloglucanase 113): located in, HDA PMID:31266899
- QSOX2 (quiescin-sulfhydryl oxidase 2): located in, HDA PMID:31266899
- ARAD1 (Exostosin family protein): located in, HDA PMID:31266899; IDA PMID:31266899
- AT3G30300 (O-fucosyltransferase family protein): located in, HDA PMID:31266899
- CSLC6 (Cellulose-synthase-like C6): located in, HDA PMID:31266899
- KOB1 (elongation defective 1 protein / ELD1 protein): located in, HDA PMID:31266899
- XXT5 (xyloglucan xylosyltransferase 5): located in, HDA PMID:31266899; IDA PMID:31266899
- AT4G25870 (Core-2/I-branching beta-1,6-N-acetylglucosaminyltransferase family protein): located in, HDA PMID:31266899
- AT2G26680 (FkbM family methyltransferase): located in, HDA PMID:31266899
- GTR1 (Major facilitator superfamily protein): located in, HDA PMID:31266899
- KEA4 (K+ efflux antiporter 4): located in, HDA PMID:31266899
- AT1G04910 (O-fucosyltransferase family protein): located in, HDA PMID:31266899
- AT2G38840 (Guanylate-binding family protein): located in, HDA PMID:31266899
- XYLT (beta-1,2-xylosyltransferase): located in, HDA PMID:31266899
- AT3G56750 (plant/protein): located in, HDA PMID:31266899
- MAN5 (Glycosyl hydrolase superfamily protein): located in, HDA PMID:31266899
- AT3G07950 (rhomboid protein-like protein): located in, HDA PMID:31266899
- MGP2 (MALE GAMETOPHYTE DEFECTIVE 2): located in, HDA PMID:31266899; IDA PMID:31266899
- AT1G21370 (uncharacterized protein): located in, HDA PMID:31266899
- PRA1.B2 (prenylated RAB acceptor 1.B2): located in, HDA PMID:31266899
- TMN7 (transmembrane nine 7): located in, HDA PMID:31266899
- TBL32 (TRICHOME BIREFRINGENCE-LIKE 32): located in, HDA PMID:31266899
- AT4G37820 (uncharacterized protein): located in, HDA PMID:31266899
- FUT13 (fucosyltransferase 13): located in, HDA PMID:31266899
- AT3G16200 (DNA-directed RNA polymerase subunit beta): located in, HDA PMID:31266899
- AT2G15730 (P-loop containing nucleoside triphosphate hydrolases superfamily protein): located in, HDA PMID:31266899
- AT4G27720 (Major facilitator superfamily protein): located in, HDA PMID:31266899
- MEMB11 (membrin 11): located in, IDA PMID:26208648
- AT5G13500 (Hyp O-arabinosyltransferase-like protein): located in, HDA PMID:31266899; IDA PMID:31266899
- AT2G28310 (trimethylguanosine synthase (DUF707)): located in, HDA PMID:31266899
- GAE6 (UDP-D-glucuronate 4-epimerase 6): located in, HDA PMID:31266899
- CSLC04 (Cellulose-synthase-like C4): located in, HDA PMID:31266899
- RGP1 (reversibly glycosylated polypeptide 1): located in, IDA PMID:9207152
- AT3G60800 (DHHC-type zinc finger family protein): located in, IDA PMID:26537563; HDA PMID:31266899
- PGSIP2 (plant glycogenin-like starch initiation protein 2): located in, HDA PMID:31266899
- QUA1 (Nucleotide-diphospho-sugar transferases superfamily protein): located in, HDA PMID:31266899
- AT3G24040 (Core-2/I-branching beta-1,6-N-acetylglucosaminyltransferase family protein): located in, HDA PMID:31266899
- GONST4 (golgi nucleotide sugar transporter 4): located in, HDA PMID:31266899
- GAUT9 (galacturonosyltransferase 9): located in, HDA PMID:31266899
- AUD1 (NAD(P)-binding Rossmann-fold superfamily protein): located in, HDA PMID:31266899
- TMN6 (Endomembrane protein 70 protein family): located in, HDA PMID:31266899
- FUT12 (fucosyltransferase 12): located in, HDA PMID:31266899

Further genes annotated to more specific terms (1):
- AT5G36290 (Uncharacterized protein family (UPF0016))

GO term: Golgi trans cisterna
The Golgi cisterna farthest from the endoplasmic reticulum; the final processing compartment through which proteins pass before exiting the Golgi apparatus; the compartment in which N-linked protein glycosylation is completed.
Identifier: GO:0000138
Parent terms: is a Golgi cisterna
Child terms with annotated genes: Golgi trans cisterna membrane (1)
